Organism: Homo sapiens
Source: Harmonizome dataset CCLE Cell Line Gene CNV Profiles
Set type: cell line
Association: gene-cell line associations by copy number variation of gene across cell lines
Measurement: copy number variation by microarray

High copy number (1019):
RBM14-RBM4, ENO3, INCA1, CAMTA2, GP1BA, C17orf107, ARHGEF9, PFN1, SPIN4, KIF1C, MINK1, RBM4, RNF167, MIR1468, CHRNE, RBM14, LINC01278, SLC25A11, CCS, SPAG7, GINS4, GOLGA7, GPAT4, TINAG, MLIP-IT1,
LRRC1, TRIM49, DKK4, POLB, VDAC3, PLAT, CHRNA6, AP3M2, SMIM19, CHRNB3, SLC20A2, LINC01193, NDFIP2-AS1, RBM26-AS1, NF1P2, NDFIP2, GSTA3, GSTA4, GSTA5, GSTA7P, CILK1, FBXO9, GCM1, RPS16P5, MIR5685,
ELOVL5, GSTA1, CMSS1, FILIP1L, ZC3H12B, LAS1L, FRMD8P1, IKBKB, VRK3, ASB12, MTMR8, AMER1, MIR486-1, NKX6-3, HERC2, RBM26, SPRY2, CWF19L2, EFHC1, PAQR8, TRAM2, LOC730101, TMEM14A, KLHL31, GCLC,
MIR223, RSPH1, SLC37A1, TFF1, TMPRSS3, TFF2, UBASH3A, TASL, OCA2, KAT6A, ANK1, IL17F, IL17A, MIR206, MIR133B, MCM3, NOX5, ZC4H2, GK, REXO2, RBM7, NXPE4, NXPE1, PKHD1, MSN,
NXPE2, MIR100, MIRLET7A2, EDA2R, FTHL17, TAB3, WNK3, HYLS1, PUS3, DDX25, OR8D4, OR6X1, OR4D5, OR6T1, PATE4, STT3A, ACRV1, PATE1, PATE2, CHEK1, EI24, OR6M1, TMEM225, PATE3, FEZ1,
OR10S1, CDON, OR8B4, OR10G7, OR8B2, OR8B3, OR10G4, OR10G9, OR10G8, OR8D2, OR8G5, OR8G1, VWA5A, OR8D1, OR8B8, FYRD1, PANX3, SPA17, SIAE, OR8B12, OR8A1, KIRREL3-AS2, NNMT, C11orf71, BLID,
MIR125B1, MIR100HG, SORL1, MLIP, ESAM, NRGN, VSIG2, MSANTD2, HEPH, TBCEL, HTR3A, RPUSD4, TMEM218, HEPN1, HEPACAM, ROBO3, ROBO4, GSEC, SIRAL1, SRPRA, ZBTB16, FOXRED1, TIRAP, DCPS, CCDC15,
MIR3167, KIRREL3-AS3, THY1, C1QTNF5, RNF26, MFRP, USP2-AS1, USP2, MCAM, OR8G2P, NECTIN1, IGSF9B, MIR4697, SC5D, APOA5, UGT2B28, TMPRSS13, FXYD6, FXYD2, FXYD6-FXYD2, AR, VSIG4, TSR2, GNL3L, FGD1,
NOMO2, HTR3B, ST3GAL4, TMPRSS5, CLDN25, PKNOX2, ZW10, B3GAT1, B3GAT1-DT, BACE1-AS, BACE1, APOA4, SIK3-IT1, APOC3, APOA1, CEP164, RNF214, PCSK7, TAGLN, LOC100652768, SIDT2, USP28, KBTBD3, AASDHPPT, SPATA19,
LOC100128239, THYN1, ACAD8, JAM3, NCAPD3, NLRX1, ABCG4, NHERF4, DRC12, VPS11, HMBS, H2AX, C2CD2L, HINFP, DPAGT1, HYOU1, MIR4492, UPK2, SLC37A4, CXCR5, BCL9L, CBL, SNX19, MIR3656, TRAPPC4,
RPS25, RPL23AP64, TRIM29, BUD13, ZPR1, ABCC6P1, MIR4493, BSX, LOC341056, HSPA8, CLMP, GRAMD1B, SENCR, FLI1, KCNJ1, KCNJ5-AS1, KCNJ5, TP53AIP1, ARHGAP32, LINC00900, ZNF202, SCN3B, SLC37A2, TECTA, TEX12,
IL18, PLET1, PTS, BCO2, SDHD, TIMM8B, FDXACB1, CFAP68, DSCAML1, MSANTD4, VPS26B, TREH, PHLDB1, DDX6, NFRKB, APLP2, TMEM45B, ADAMTS15, ST14, PRDM10-DT, ADAMTS8, ZBTB44, MPZL3, MPZL2, SCN2B,
JAML, CD3E, SCN4B, CD3D, UBE4A, CD3G, ATP5MG, GLB1L3, JHY, UBASH3B, GABRG3, IFT46, ARCN1, ANKK1, TTC12, NCAM1-AS1, MIR4301, DRD2, GRIK4, CASP4, BARX2, KIRREL3, PIH1D2, NKAPD1, CRYAB,
DLAT, C11orf52, DIXDC1, HSPB2-C11orf52, HSPB2, CARD18, POU2AF2, GRIA4, PRDM10, CADM1, CASP1, CARD16, TLCD5, POU2F3, LOC649133, GRIN2A, LOC100131626, CRTAM, TMPRSS4, IL10RA, NCAM1, MIR4489, RELA, SIPA1, MIR4690,
PCNX3, CASP12, FDX1, RAB6C, LOC389033, RAB6C-AS1, PAFAH1B2, MIR34C, MIR34B, BTG4, CENATAC, LOC100132078, ALG9, POU2AF1, MIR4491, PPP2R1B, FOXR1, CARD17P, LAYN, HOATZ, CASP5, OAF, TTC36, TMEM25, SMIM35,
ARHGAP20, APOBEC3B, ARHGEF12, SIK3, CEP57, MTMR2, FAM76B, LOC643923, GUCY1A2, SIK2, ZNRD2, ZNRD2-DT, FAM89B, EMP2, ACAT1, CUL5, MAP3K11, POGLUT3, NEAT1, MED15P9, CCDC74B, CCDC82, MIR1260B, JRKL, SNX32,
OVOL1, NBPF6, ATF7IP2, ELMOD1, SLN, FAR2P2, C11orf87, ZC3H12C, RDX, ENDOD1, MUS81, CFL1, DDX10, CTSW, EFEMP2, CCDC85B, FIBP, FOSL1, RNASEH2C, KAT5, ALKBH8, EED, IZUMO1R, HEPHL1, KCNK7,
EHBP1L1, OR7E156P, TEKT5, ETS1, KMT2A, NPAT, JRKL-AS1, MIR612, RAB39A, MTNR1B, PLAC8, COPS4, MIR4490, SRSF8, CST6, BANF1, EIF1AD, CATSPER1, SMCO4, AP5B1, MIR548AL, ATM, TMEM135, EEIG2, HENMT1,
TUBA3E, MZT2B, SMPD4, TRIM64B, LOC643733, EXPH5, NOX4, PTPN18, IMP4, VMA22, POU2AF3, COLCA1, CCDC89, CREBZF, TMEM126A, TMEM126B, CCDC83, PICALM, C11orf68, DRAP1, HIKESHI, MRE11, GPR83, ANKRD49, MED17,
SART1, TYR, NUBP1, TVP23A, COQ2, HPSE, GPAT3, SEC31A, THAP9-AS1, DDI1, FAT3, SCD5, MIR575, LINC00575, KDM4E, KDM4D, CWC15, LIN54, UBTFL1, MIR4300, THAP9, AMOTL1, FUT4, C11orf97, PIWIL4,
SNORA8, SNORA1, SNORA32, SNORA18, MIR1304, SNORA40, TAF1D, CEP295, BKGD, SCARNA9, SNORA25, SNORD6, SNORD5, MAML2, DEUP1, FZD4, LOC100506368, OR7E2P, PRSS23, FNDC7, PRPF38B, FOLH1B, TRIM77, LTBP3, SESN3,
TNP2, PRM1, PRM3, PRM2, PRCP, VSTM5, C11orf65, ENOPH1, HNRNPDL, HNRNPD, CCDC81, GRM5-AS1, RAB38, TSGA10IP, DEXI, CIITA, CCDC90B, SCYL1, SLC36A4, MALAT1, HELQ, MRPS18C, ABRAXAS1, TMEM150C, LGSN,
OTOF, NAALAD2, CHORDC1, RMI2, GAL3ST3, SF3B2, FAM181B, PCF11, ANKRD42, RAB30-DT, SNORA70E, DDIAS, DMP1, DSPP, SOCS1, SYTL2, BMP3, PRKG2, NKX6-1, CTSC, GABRA5, PIM1, GRM5, GLB1L2, CLEC16A,
MIR4693, APOBEC3A_B, MIR5705, AKNAD1, SPATA42, LINC01088, IBSP, STXBP3, GPSM2, RAB30, SLC35F2, WDR47, FGF5, TAF13, CD248, TMEM167B, C4orf36, POTEF, PANX1, CDS1, SELENOI, DRC1, MIR4451, PDGFD, KLC2,
RAB1B, LOC100506746, HSD17B13, RIN1, B3GNT1, BRMS1, SLC29A2, SPARCL1, HSD17B11, NUDT9, ZNF610, HLA-H, OPCML, CFAP276, SCARNA2, NAA11, GK2, WDFY3-AS2, GABRB3, PRDM8, HADHB, ADGRF3, KLHL8, ME3, HSP90AB3P,
LINC00989, YIF1A, CNIH2, TMEM151A, PACS1, CLCC1, SMARCAD1, ZNF880, ZNF528, ZNF611, ZNF600, ZNF83, PAQR3, TRIM49C, ZNF137P, ZNF701, PCAT4, WDR4, PTPN13, ABCG2, ANXA3, WDFY3, PDHA2, HPGDS, PKD2,
SPP1, PKNOX1, SLC10A6, LINC01094, NPAS4, MRPL11, ZNF534, KHDRBS2, BIRC8, FAM90A27P, NDUFV3, ZNF320, PDE9A, MIR708, MIR5579, HERC5, HERC6, PYURF, PIGY, ATOH1, MEPE, PPM1K, ZNF160, ZNF808, MIR139,
PDE2A, LIPT2, CFAP299, VN1R4, VN1R2, AFF1, ZNF845, ZNF677, ZNF765, ZNF525, LRRC30, ZNF816, BMP2K, ARHGAP42, CCDC87, ZDHHC24, ACTN3, PPME1, CTSF, NCOA3, ZNF578, PLEKHB1, COA4, MRPL48, PAAF1,
ZNF415, ZNF347, ARAP1, KCNE3, FAR2P1, RELT, ZNF702P, FRAS1, ANTXR2, FAM13A-AS1, PDLIM5, TPBGL, BBS1, GPRIN3, TIGD2, HERC3, NAP1L5, TMPRSS11E, MIR4696, POLD3, RAB6A, DNAJB13, P2RY6, P2RY2, PGM2L1,
MRPL1, SOWAHB, PELI3, TRPC6, CCNI, SEPTIN11, RASGEF1B, NEU3, TPM3P9, MIR3920, FAM13A, ARRB1, MIR326, ZNF761, ZNF816-ZNF321P, UCP2, UCP3, ZNF813, CXCL13, CHRDL2, FAM168A, STBD1, STARD10, MIR4692, ATG16L2,
MMP13, PHOX2A, INPPL1, FOLR2, DPP3, CCNG2, ARHGEF17, CNOT6L, ZNF749, ZNF17, VN1R1, RBM4B, C2CD3, MIR4450, ZNF667-AS1, ZNF471, ZNF321P, OR2AT4, RNF169, XRRA1, ANGPTL5, ZNF665, CLPB, FOLR3, FOLR1,
ZNF417, EMSY, LRRC32, ZNF586, ZNF416, ZIK1, ZNF134, ZNF530, TENM4, DYNC2H1, ZNF550, ZNF773, ZNF304, TRAPPC2B, ZNF547, ZNF543, ZNF548, ZNF154, ZNF28, ZNF671, ZNF551, ZNF776, ZNF582, SPTBN2, ART3,
NUP54, SPCS2, MMP3, MMP12, MMP1, MMP10, WTAPP1, ZNF667, NARS2, SLCO2B1, DCUN1D5, WNT11, LOC283214, SNORD15B, SNORD15A, KLHL35, RPS3, PEG3-AS1, PEG3, BMPR1B, MIMT1, ZNF542P, ZNF460, VSTM1, TARM1,
LAMTOR1, ANAPC15, ZNF582-DT, ZNF583, FKBP1AP1, ZNF587B, ZNF587, ZNF814, ZNF835, SMIM17, ZNF419, ZNF211, ZSCAN4, CNTN5, SCARB2, B3GNT6, ZNF772, OMP, CAPN5, HLA-DQB1, FAM47E-STBD1, FAM47E, MYADM, SEPTIN14P20, GSTA2,
UNC5C, P4HA3, ZSCAN1, CXCL11, CXCL10, GDPD4, ZFP28, DPRX, MMP8, OSCAR, ZNF552, LOC100128398, ZNF418, PGR, RCHY1, THAP6, GNRHR, UBA6-DT, THAP12, SERPINH1, STAP1, LOC284379, MOGAT2, SULT1E1, MAP6,
CSN2, CSN1S1, CEP126, GDPD5, ZNF135, MYO7A, ZIM2, G3BP2, USO1, MIR3165, SNCA-AS1, RUFY3, LRTOMT, MIR517B, MIR520G, MIR520D, MIR516B1, MIR518A2, MIR517C, MIR518D, MIR522, MIR521-1, MIR518A1, MIR519A1, MIR527,
MIR520H, MIR516A1, MIR518E, SNCA, TSKU, HTN1, HTN3, STATH, CSN1S2AP, RCE1, LRFN4, UBE3A, ZNF544, GUCY2EP, SMR3B, AURKC, ZNF805, LOC646862, MIR1283-2, ZNF549, ZNF8, ZNF584, MIR516A2, CENPC, CACNG6,
CACNG8, MIR935, CXCL9, ODAPH, CDKL2, CCDC158, SNORD115-47, SNORD115-42, SNORD115-45, SNORD115-44, SNORD115-48, MIR519A2, ZNF470, ZNF256, C19orf18, NDUFA3, ZNF606, TMPRSS11D, SHROOM3, SNORD115-41, SNORD115-40, UBA6, NLRP5, ZIM3, DUXA,
ZSCAN22, SULT1B1, USP35, ZNF264, ZNF132, UVRAG, UGT2A1, MIR1323, MIR498, MIR512-2, MIR512-1, UGT2A2, MIR520E, MIR519E, MIR515-1, MIR515-2, MIR523, MIR525, MIR520C, MIR520A, MIR521-2, MIR519D, MIR526A1, MIR524, MIR520F,
MIR517A, MIR520B, MIR518C, MIR518B, MIR518F, MIR526B, MIR1283-1, MIR519C, ZSCAN5B, MMP27, MIR4715, GALP, ZNF331, MIR516B2, MIR526A2, TOP6BL, CSN1S2BP, PRR27, NLRP12, MIR372, MIR373, MIR371B, MIR371A, FDCSP, ODAM,
CSN3, OPRPN, HNRNPA1P10, TMC4, CNOT3, LENG1, AMTN, UGT2B4, UTP3, JCHAIN, ENAM, BIRC2, MBOAT7, ZNF329, CABS1, TBX15, LOC441025, SNORD115-1, SYT12

Low copy number (877):
NBPF10, MUSK, RDH8, IRF2, TRIM69, B2M, MAP2K3, TERB2, CSRP1, ELL3, PIN4P1, MIR627, ZSCAN29, LCMT2, EPB42, MAPDA, TUBGCP4, EIF3J, EIF3J-DT, CTDSPL2, GOLM2, VPS39, GANC, STARD9, HAUS2,
LRRC57, SERF2, MIR1282, SERINC4, PDIA3, CATSPER2P1, HYPK, SERF2-C15ORF63, SNAP23, CDAN1, TMEM87A, MAP1A, CAPN3, ZNF106, TTBK2, SNAPIN, NBPF4, LMBRD1, ASH1L-AS1, UBR1, TMEM62, CCNDBP1, WDR76, MFAP1, ASH1L,
CEP152, SLC24A5, CTXN2, MYEF2, DUT, TLN2, SLC28A2, BLOC1S6, HMGN2P46, AFG2B, SLC30A4, GATM, COXFA4L3, MIR147B, C3P1, TGM7, LOC283922, LINC00885, DUOX1, ANKRD30B, DUOXA2, DUOXA1, DUOX2, BTBD1, ZDHHC7,
TP53BP1, SORD, FRMD5, KRTAP21-3, KRTAP21-2, KRTAP11-1, KRTAP21-1, KRTAP22-1, KRTAP6-2, KRTAP6-3, KRTAP6-1, KRTAP22-2, KRTAP20-4, KRTAP20-1, KRTAP20-3, KRTAP20-2, KRTAP7-1, KRTAP8-1, FAM117B, KRTAP19-7, KRTAP19-6, KRTAP19-5, KRTAP19-4, KRTAP19-1, KRTAP19-3,
KRTAP19-2, KRTAP15-1, KRTAP13-4, KRTAP13-3, KRTAP13-1, KRTAP23-1, KRTAP13-2, KRTAP27-1, MIR4327, KRTAP26-1, CLDN17, CLDN8, KRTAP24-1, LINC00307, KRTAP25-1, SQOR, TMIGD1, OPRK1, MED26, PPIP5K1, COL5A3, PATL2, SPG11, ARHGAP45, CNN2,
ABCA7, PLA2G4D, MISP, PALM, MIR4745, AZU1, R3HDM4, TMEM259, GRIN3B, WDR18, PTBP1, MIR3187, PLPPR3, POLRMT, HCN2, RNF126, FGF22, BSG, LOC642366, ISL1, PELO, KIF16B, SHC4, SLC12A1, CALML5,
UCN3, CALML3, TUBAL3, NET1, FBN1, ANKRD16, IL15RA, OPTN, PRPF18, LOC283070, MTPAP, PTCHD3P1, LYZL1, LINC00837, WAC-AS1, FAM238B, ZEB1-AS1, FAM238A, PDSS1, LYZL2, MAP3K8, TGM5, MCM10, CKMT1B, ARHGAP12,
MIR4480, NUDT5, SEC61A2, DHTKD1, FST, HOMER2, NDUFS4, ESM1, GZMA, HSPB3, GZMK, DHX29, MTREX, MIR449C, GPX8, MIR449A, CCNO, MIR449B, MCIDAS, MIR5687, MIR581, SNX18, RNF138P1, PLPP1, IL31RA,
IL6ST, DDX4, ANKRD55, MIR3155B, MIR3155A, GPBP1, POLR2E, PRKCQ-AS1, MASTL, ACBD5, PRKCQ, LRRC37A6P, RAB18, UPF2, RBM17, ELANE, CFD, PRTN3, MED16, YME1L1, GZMM, CDC34, TPGS1, CIMAP1D, MADCAM1,
ITGB1, AKR1C8, RPP38-DT, RPP38, ACBD7, OLAH, SUV39H2, PPIAP30, DCLRE1C, MEIG1, CDNF, FBH1, GDI2, TASOR2, MIR1265, AKR1C1, ITGA2, PHYH, UCMA, BEND7, SEPHS1, CDC20B, JCAD, BAMBI, WAC,
KIF5B, LINC00705, MANCR, COMMD3, LOC100499489, SPAG6, LOC100130992, EBLN1, BMI1, COMMD3-BMI1, DYNC1I1, ZNF25, SPATA17, MIR604, MIR938, GPR158-AS1, THNSL1, APBB1IP, SFTA1P, MIER3, SETD9, PLD6, COPS3, GPX4, LINC00710,
CELF2-AS2, ITIH2, KIN, ATP5F1C, KISS1R, PRSS57, C2CD4C, MINDY3, CREM, LINC01002, CUL2, C10orf67, PTF1A, OTUD1, PROSER2-AS1, PARP8, NMT2, LINC00838, AKR1C2, HSPA14, PITRM1-AS1, FAM171A1, LOC399715, MIEF2, SMCR8,
ALKBH5, FLII, LLGL1, LINC01122, ODAD2, MIR603, LINC00317, NEBL-AS1, MIR1915HG, MIR1915, DNAJC1, NEBL, SKIDA1, MIR4675, ZNF33BP1, GAD2, ENKUR, MYO3A, MTRNR2L7, CDC123, EVPLL, MED9, RASD1, SMOC1, MAPK6,
MAP3K1, FLCN, ECHDC3, PTCHD3, ANKRD26, ITIH5, TAF3, GATA3-AS1, ARID3A, FSTL3, ARL5B, LOC100506122, C1QL3, TBC1D28, MPRIP, HACD1, ST8SIA6-AS1, ST8SIA6, SFMBT2, AKR1E2, SHMT1, TOP3A, CCDC7, ATPAF2, MIR33B,
SREBF1, SMCR5, TOM1L2, MKX, ZEB1, ARL15, LINC00308, MIR1288, ZNF248, UBB, CENPV, SLC38A9, ZNF287, ZNF624, TRPV2, SNORD65, SNORD49A, SNORD49B, PIGL, PRTFDC1, SNHG29, EPC1, SLC47A1, ZNF286B, FOXO3B,
SACK1G, TVP23B, FBXW10, TRDMT1, USP6NL, PROSER2, PLPP2, ADAM29, MSRB2, SLC39A12-AS1, NRP1, CATSPER2, IL2RA, NSUN6, AKR1C4, HMGB2, SCRG1, SAP30, LINC00320, PITRM1, OR4F17, ALDH3A2, RIMBP2, FAM106C, DRG2,
LINC00700, DRC3, VIM, MEIS3P1, RNF112, B9D1, MFAP4, MIR1180, MAPK7, ABI1, ZSWIM7, ADORA2B, EPN2-IT1, MLLT10, NCOR1, FAM238C, KREMEN1, GATA3, KLF6, LRRC75A, CCDC144A, CDRT4, ADARB2-AS1, TRIM16L, ARHGAP21,
FRG2, PLA2G4E, MIR4276, CEP44, SPMAP2, TBC1D26, CDRT15P2, LOC100130964, KRT17P5, PFKP, MYO15A, ALOX5AP, SLC5A10, GID4, EPN2-AS1, AGBL1, TTC19, KRT16P3, KCNU1, TVP23C, PRPSAP2, NT5M, GLRA3, ITGA1, FBXO8,
CCDC144CP, HPGD, CDRT15L2, AKAP10, SLC47A2, CCDC144NL, DHRS7B, AKR1C6P, AKR1C3, LINC00707, MIER2, CSMD1, IDO1, HTRA4, TM2D2, ADAM32, HAND2, HAND2-AS1, ASB5, SPATA4, SPCS3, GALNT7, PHACTR3, TCIM, EPN2,
CCDC3, AKAP13, ADAM18, EMB, KCNJ12, KCNJ18, STK17A, ITGA8, SFRP1, ADAM2, PLA2G4F, ULK2, NATD1, STK11, PLEKHA2, STRC, SEMA6D, TACC1, RIMS2, CKMT1A, MTRNR2L1, FAM27E5, FLJ36000, FBXW10B, TMEM11,
TNFRSF13B, ANKRD30A, SBNO2, WDR17, LOC100631378, RAI1, VEGFC, LGALS9B, ARMC3, SLC39A12, UNC5D, AGA, ANKRD20A11P, LINC02693, LINC03147, C21orf91-OT1, BTG3, TVP23C-CDRT4, SPECC1, RNF122, DUSP26, SHF, SHC2, MIR125B2, MIR99A,
MIRLET7C, FRG1, DOCK3, LOC389247, ING2, MAK16, TTI2, CFAP97, CIBAR1P2, WWC2-AS2, TMPRSS15, FAM107B, CDH23, HSPA13, GPR158, CLDN22, CLDN24, C21orf91, WWC2, DCDC2, CXADR, PTER, PPP2CB, UBXN8, GSR,
ALDH3A1, RBPMS-AS1, TRAPPC11, RWDD4, CDKN2AIP, ANKRD37, LRP2BP, SLC25A4, NRG1-IT3, CASP3, SAMSN1-AS1, LOC388813, RBM11, TEX15, ASB13, LINC01549, MIR3148, SARAF, MBOAT4, LINC00589, LINC01093, SLED1, SHISA2, GPR12, RBPMS,
LINC00701, CELF2, STAM, ADAM9, CCDC110, UFSP2, CFAP96, LEPROTL1, POLR1D, SMIM18, MIR1233-2, MIR1233-1, PURG, SAMSN1, ABCC13, HSPH1, MIR3945, LOC731424, DUSP4, INTS9, EXTL3, MIR4288, RNF6, CENPU, LINC02209,
DCTN6, MTIF3, GTF3A, RASL11A, SNORA27, SNORD102, RPL21, LOC728175, MIR4287, ESCO2, N4BP2L1, ZAR1L, PBK, PIP4K2A, RNU6-78P, NRIP1, SNX25, PDLIM3, FAM86B2, GSX1, FGL1, CPAP, STARD13-AS, MIR3622B, MIR3622A,
CLU, NDUFAF2, ZNF286A, MTMR6, MEDAG, NUP58, CACNB2, RNF17, PNOC, ELP3, PABPC3, FZD3, CDK8, CCNA1, SERTM1, USP12, RFXAP, EXOSC8, MICOS10P1, N4BP2L2-IT2, ALG5, GPM6A, CNOT7, ZDHHC2, FGF20,
USPL1, POFUT3, AMER2, LIPI, TRIM61, PRIMPOL, STOX2, MAB21L1, CDX2, URAD, JAK1, LINC00423, HMGB1, HELT, RFC3, MIR383, NAT2, PDX1, CHRNA2, TRIM35, WRN, USP17L3, FBXO16, CCDC25, FAM86B1,
PNMA2, ZNF395, KIF13B, CCDC169, N4BP2L2, VPS37A, TEX26-AS1, SLC46A3, ADAMDEC1, POMP, LINC00398, C8orf48, GTF2E2, KL, HSP90AA4P, USP17L8, PAN3-AS1, KLKB1, NAT1, ATP6V1B2, LZTS1, MIR3926-2, MIR3926-1, MTUS2-AS1, FLJ38576,
CYP4V2, PCM1, LINC00426, MGC45800, EPHX2, LINC00544, LINC00297, UBL3, INTS10, LPL, SOHLH2, POSTN, SPART-AS1, LZTS1-AS1, SPART, NKX3-1, STC1, LONRF1, CSNK1A1L, SUPT20H, RXFP2, HMBOX1, NEFL, NEFM, WASF3,
ADAM7, PDGFRL, TLR3, LINC00547, LOC100128993, MTNR1A, SVIL, SH2D4A, ASAH1, NKX2-6, SLC18A1, SCARA3, PTK2B, MIR1305, LOC286114, UFM1, CCDC169-SOHLH2, LINC00548, LINC00332, NHLRC3, MIR4305, ZFP42, NUGGC, GNRH1, MPP7,
MSI2, ADRA1A, MIR320D1, LOC286083, KBTBD7, KBTBD6, CUBN, ATP5F1EP2, RNU6-76P, RSU1, LINC00366, F11, PROSER1, STOML3, ACSL1, TRIML2, PPP2R2A, SMAD9, KCTD9, PDS5B, CDCA2, PAN3, OR7E37P, NAA16, SUGT1P3,
MIR621, MRPS31, MTRF1, ENTPD4, WBP4, EBF2, LOC100507156, DCTD, MIR4659B, MIR4659A, LOC339975, DPYSL2, XPO7, NPM2, FGF17, DOK2, F11-AS1, BNIP3L, SFTPC, LGI3, REEP4, PHYHIP, POLR3D, MIR320A, TRIML1,
PIWIL2, R3HCC1, TNFRSF10A, TNFRSF10A-DT, MIR548I3, KATNAL1, DOCK5, MIR5006, MSR1, LOC100287015, LOC286059, ELF1, NEIL3, BRCA2, C8orf58, PDLIM2, SORBS3, GS1-24F4.2, AGPAT5, COG6, GFRA2, BIN3-IT1, KCTD4, NUFIP1, IDO2,
AKAP11, NUDT18, HR, VWA8-AS1, DMTN, NCAM2, CHMP7, TNFRSF10D, DEFB134, SLC25A15, FOXO1, RHOBTB2, TNFRSF10B, SMIM2-IT1, LOC254896, DEFA4, TSC22D1-AS1, LINC00330, PEMT, PARD3, GTF2F2, FAM216B, CAMK1D, TNFSF11, GPALPP1,
DEFB1, FHIP2B, MIR99AHG, RYR3, FLT3, RGCC, NRAD1, TPT1, SNORA31, SLC25A30, COG3, LINC00571, B3GLCT, BMP1, CHL1, EGR3, GRAP, LINC00457, SERP2, TSC22D1, TPT1-AS1, PPP3CC, DCLK1, FLT1, DNAJC15,
ACTR3BP5, LACC1

Set: HCC366
